SCC4
Homo sapiens, Harmonizome dataset DepMap CRISPR Gene Dependency

Link: https://depmap.org/portal/cell_line/ACH-000238
Set type: cell line
Association: gene-cell line associations by sensitivity of cell line to gene knockdown
Measurement: relative cell proliferation

Genes (849):
SMIM9, MTCP1, NT5M, CMC4, CLIC2, MPP1, F8, RTP2, FUNDC2, TECPR2, TNFRSF13B, IGF2R, PITHD1, PPP1R3D, ZCWPW1, FKBP14, ZNF76, RAB39B, PLD6, PRR11, ACADVL, AGFG2, RIPK4, ABHD14A, MPO,
PLEKHG4B, BMP15, POLDIP3, IRF6, GCC2, PARD6G, SMIM12, TFR2, ALKBH5, COL8A2, CARTPT, PEMT, MAP3K13, MAP6D1, L3HYPDH, CACNA1H, SOHLH1, LLGL1, FRZB, CSTL1, NKIRAS2, GSC, YIF1A, PHF11, KDF1,
ADSS1, HMGXB3, LENG9, SAMD14, ZKSCAN7, SPR, DRG2, COL1A1, MARCHF7, EHHADH, IRF2, WFIKKN2, ADORA2B, SPACDR, ERMN, RNF151, IAH1, EPS15, ZNF394, ZNF44, SEPTIN11, ETFDH, SMIM24, MYO15A, KHK,
LIPH, ERMAP, GJC3, SCRN3, ZSCAN21, CTNND1, C1QL3, ZNF813, MFAP3L, PLOD2, TMEM68, RND2, DRC3, CISD3, AKAP1, NEURL1, GSDMC, UPF3A, USP14, IL2RB, KLK10, PLCB3, MB21D2, IFNW1, CDK18,
GPR132, ZNF264, PLAA, CATSPERQ, NT5E, ISLR2, LAMC2, MYO7B, LGALS9C, EPX, TECPR1, LRRC41, TRAF3, CHUK, CHAMP1, TMEM266, SLC30A7, CDC34, VIPAS39, NRM, ZFP1, SERPINB12, CAMSAP2, SPEM1, RAB3B,
LPO, ANKRD61, MCCC2, LAMB3, PROX2, LRRC14B, PPP4R4, TOM1L2, CFAP90, GNAT1, FKBP2, ST3GAL4, FAM89B, PPIL6, FAM234A, ALLC, PLEKHJ1, IFI35, CYP2W1, PEBP4, MTM1, LRRC46, KLHL10, MEP1A, CHURC1,
EFNB3, EDF1, CCDC182, VPS8, ZNF497, XXYLT1, GID4, NEURL4, LRRC75A, NCEH1, MAP9, NME1, CGRRF1, TKTL1, ARL6IP6, PILRA, MAS1, NUDCD2, SELENOO, OAF, BGN, SHMT1, CLDN7, MAPT, ANOS1,
OSBPL2, TMED6, NME4, AQP9, SEC23IP, C11orf86, HTR6, IRGM, YOD1, GLYR1, DIPK1B, MUC5B, CPLX3, STAC2, SLC36A1, DYNLT1, HELZ2, ZFR2, CNIH2, EML1, IFT27, IL36B, FRMD6, CAMK2B, CPNE9,
DYNC1LI2, YIPF3, PDGFA, ADPRHL1, SHOC1, PRDM6, SLC17A9, CEP295, PLAG1, ZC3H7A, RGS22, FBXL12, DNAH10, PTRHD1, MKS1, GJC2, CCNF, FBXO34, SLC27A5, DEFB1, SOX15, AXIN1, SACK1G, FUT7, SRPK3,
CRYGS, KDELR2, RAB21, SLC25A48, UQCC4, MBLAC1, MPL, FBLN7, RGS10, SERAC1, CEP250, RNF216, WASHC4, MIEF2, BIN1, GCG, HOXB9, ZNF662, IFFO1, ZNF513, MAP3K3, UGGT1, ICMT, RANBP9, SLC2A4,
OR4F6, KCNK7, COBLL1, SEPTIN4, SLC6A1, ZNF460, TRNP1, THEM6, ASCL5, RTL1, TMEM39B, NIPAL4, SAGE1, PIGN, SPAG9, CAPN2, LILRB1, CHLSN, MALL, CCDC38, TFEC, SNPH, PRKAB1, CES3, ATG10,
FAM117A, SZT2, PCNX1, LRRC74A, ADAM23, NXPH3, TCP11, COMMD2, MT1M, RGR, TMSB15A, CRTC3, COA8, TRAPPC14, LRRC34, MLXIPL, PPM1F, ACAD10, CATSPER1, C1QTNF8, CDH3, ZNF45, TCF15, LIPJ, GNPTG,
RAB18, NCS1, SPP1, KHSRP, GBGT1, HSD11B1, MAP3K19, MAGEA1, CLDN1, TRIM16, TNNI1, CAPRIN1, PTPRH, ZSCAN18, CAMKV, TXNDC2, C3orf70, C8orf33, SGO2, CHRDL2, IL32, PRG4, MTMR4, RBM15B, SMPD3,
OR8G5, GNG4, MYCBPAP, C1orf35, KRT6C, STAB1, PUM1, SH3TC1, TSN, TGFBRAP1, CCDC88B, G0S2, ZNF784, ACSF2, DUSP10, KIAA1614, ZDHHC4, GLIPR1, ZNF648, CCDC116, A1BG, AMDHD2, PHTF1, GOLGA3, ARL5C,
METAP1D, SHC2, RHBDD3, FBXO48, PKHD1, SLC24A1, ZNF511, CCDC138, TSHR, ABL2, TOPAZ1, C2CD4C, ZNF444, ALPK1, CALML4, SSC5D, CACNA1G, FAS, CEP41, ASB8, HSPG2, APOL6, KDM5B, CTNNA1, RAD54B,
LIN9, ROPN1L, UBE2A, IGIP, PTPRS, SH3BP5L, TBC1D28, ZBTB39, OR52B6, DENND6B, CRYBG1, SEPTIN2, HOXD9, CDSN, STUM, ZNF789, BZW2, AMER3, PSRC1, CYB5R3, SH3GL3, C1QB, TMEM263, HOXB8, PCSK9,
NPFFR2, RASD1, ATP6V1C2, RCE1, NOTUM, PSORS1C1, CENPV, CDC50B, E2F4, LRRC43, MZF1, CFAP276, BFAR, ANKRD34C, RASGRP2, SRPK1, KCNA5, GDPD5, TBKBP1, CXCR4, TBC1D31, CC2D1B, MOCS2, PDCD6, CCDC66,
ZNF672, HEATR9, SRCIN1, DYNLT2B, PPBP, TRIM4, SEC16B, PTPN18, HIPK1, SPTBN2, LIMD1, RGS19, ARHGEF4, C1orf115, PTRH2, RIMS1, HCRT, ATAT1, ANKRD46, FOXO3B, RPS6KA5, NUDT22, TRPV2, SLC35F6, SLC25A29,
ZNF763, BAAT, TASOR2, HPCAL1, PDK2, ZNF609, RGS7BP, MEIG1, METRN, NWD2, DLG4, KLF17, ATG2A, CATSPER4, TSPYL6, SCN2B, TMEM81, EXO5, PTPRF, TRIM28, OR5A2, HTR3D, PEAK3, SRPX, SMAGP,
ZNF135, FAP, IKBKG, C1orf53, ETV6, OTULIN, MACROD1, STRADA, PARK7, OR4D2, OR9Q2, CERKL, BRD1, OSGIN1, RNF115, KIF2C, FGR, PNRC2, GNG10, PDZK1IP1, OPRL1, ACSM6, GAB1, PTPN7, XPNPEP1,
GPR3, GJD3, TPRG1, FZD1, PTPRG, CDC25A, GNA11, MIOX, NAA38, MELTF, PRSS55, ATF1, STX6, CCDC127, NAGA, GAB3, ENOSF1, NRXN2, MEMO1, SFXN2, FAM163A, GCK, ZNF337, FUBP1, TM7SF2,
CLIC3, CLDN15, PRUNE2, TGOLN2, FKBP10, MUC17, BBOF1, RSRP1, SRSF12, AIMP2, XKRX, SDS, ZMYND11, LCN15, ITPRID2, MAGEB6, SPINK7, CASTOR2, ACP7, PGF, PNMA5, MAGEA12, DGKE, NFE2L1, SEMA3G,
EPN3, RHPN1, NXPH2, ST6GALNAC6, KIR2DL3, BAG6, TUBG2, ESAM, TEX261, RNF141, DEPDC1, SCUBE3, DDX60, KIR3DL3, GCH1, XPO4, TECR, ZBTB34, MATN1, DUSP19, OVGP1, SCPEP1, RARA, CDH15, ADGRB2,
TJAP1, PRR7, OR1D5, CCDC22, MAN2B2, HOGA1, ACVR1C, CTAGE1, SPATA45, PTAR1, ARTN, PRKCG, DLX3, PIGH, TTC21B, HEXA, ATPSCKMT, TEKT2, STMP1, TRIM39, PHC2, FOXK1, SLC44A5, ERI1, ATG16L1,
OSMR, VPS50, AMH, HPS1, PPIB, KRT10, DVL2, ZDHHC17, ECPAS, ATG2B, OR4D1, CISD1, GTSE1, PABPC1L, USP19, PPP1R35, SAT2, SAMD10, FAM234B, PCM1, SIGMAR1, ASAP2, ZNF324, SLC39A4, ALPL,
FAM131A, CFAP221, FAM193A, TMEM44, RAB11FIP3, GPR183, TTYH1, MMP25, ADGRE3, IDO1, ATP5MC1, ARF6, PNMT, VSX2, DPEP1, ANXA8, ADD3, LPIN3, CHRNA5, LRIG3, SLC35B2, ATXN7L3B, FBXO41, FAM229B, PPP5C,
LRRC3C, TMEM60, STAC3, METTL5, ATMIN, TMEM128, LOXL4, TTC7B, LDHD, OTUD3, CSRP1, OGA, SGPP2, CDK5RAP3, WIPF2, KRT5, CXorf65, ZNF560, HMMR, AKAP11, HDAC1, GNB2, NGLY1, LYSET, VWA5B2,
KRTAP11-1, THSD4, KCNJ6, FRMD4A, ZSCAN22, SCRN2, THRAP3, TBC1D10C, WDR45, LBP, SLC25A15, DERL3, RTL9, TP53INP2, DNAAF8, ELL3, CNOT6, STH, PRDM5, LONP2, MPG, BCL6, LRRC37A3, POC5, RAP1GAP,
SSR4, SNX22, DIPK1A, BLZF1, TAS2R9, ARFIP1, H4C5, CLEC7A, CCDC85C, TIGAR, ADGRB1, KRTAP17-1, CRYM, MPDU1, TEX13B, TMEM53, TSPAN17, MAN1C1, LY6G6C, HLA-DQB1, CACNG1, SHARPIN, AMMECR1L, SIGLEC7, AP1B1,
CD302, PANK1, WASHC3, EHBP1L1, PGBD2, PLEKHG4, PRKN, MTMR12, MLX, MS4A10, TMEM125, RNF112, CAVIN3, RXFP1, CD40, DALRD3, USP38, CSF1R, PEX39, ZNF581, HLF, NR1I2, ACSL3, TDRD9, ZBED3,
JPT2, FASN, DPPA5, RHOXF2, CHRM5, ALX3, MYO1H, SYPL2, RSAD1, ZSWIM7, SHPRH, ABHD12B, SSH1, GIGYF2, APH1B, IGDCC4, GGT7, CTRC, CCDC183, PITRM1, COMMD3, PTGR1, ADARB1, GNPTAB, ANHX,
ATG3, PLEC, LRRN2, SNX15, AMBRA1, PKP4, ABHD6, CSPP1, H6PD, LAMP3, SGCA, IFT46, SORBS3, LAMA1, TANC1, CRELD2, ABLIM1, KIF15, MANF, TIMM8A, MORN1, CDKN1B, PPP4R3A, AGBL2, CHST13,
MADD, DEFB134, IL36A, OPTC, NFATC1, BLOC1S1, API5, SNAI3, SYTL5, LARP4, REXO4, PRKCH, ADGRV1, COMT, SPATA31A1, MAFK, KCNJ3, KLF11, PABIR1, SLC16A8, RIN3, KIF12, CTSD, RABL2B, TTC39B,
TTC31, SLC45A4, LCN10, LRCH2, MRGPRX2, MDP1, CCDC63, GJA4, ETV7, VAV2, FRG1, PPP1R12B, GPR173, ARF1, MERTK, OR6C74, FYTTD1, IL19, IQCK, CNTD1, LCN8, SHBG, CAMK2A, DNASE1L3
